# Leigh Syndrome

Organism: Homo sapiens
Source: Enrichr library GeDiPNet 2023
Set type: genes associated with a disease
Resource: http://gedipnet.bicnirrh.res.in/

Genes (60):
BCS1L COX10 COX15 CUTC DLD ECHS1 EME2 ETHE1 FARS2 FOXRED1 GFM1 GFM2 IARS2 LRPPRC MRPS34 MT-ATP6 MT-CO3 MT-CYB MT-ND1 MT-ND2 MT-ND3 MT-ND4 MT-ND5 MT-ND6 MT-TK
MT-TL1 MT-TV MT-TW MTFMT NARS2 NDUFA1 NDUFA10 NDUFA12 NDUFA2 NDUFA9 NDUFAF2 NDUFAF6 NDUFS1 NDUFS2 NDUFS3 NDUFS4 NDUFS7 NDUFS8 NDUFV1 NDUFV2 PDHA1 PDSS2 PET100 PET117 POLG
PTCD3 SCO2 SDHA SLC19A3 SUCLA2 SUCLG1 SURF1 TACO1 TTC19 UQCRQ
